actin filament polymerization
Homo sapiens, Harmonizome dataset GO Biological Process Annotations 2023

Assembly of actin filaments by the addition of actin monomers to a filament. (Gene Ontology, GO_0030041)

Link: http://amigo.geneontology.org/amigo/term/GO_0030041
Set type: biological process
Association: gene-biological process associations from curated gene annotations
Measurement: association by literature curation

Genes (32):
- AIF1 (allograft inflammatory factor 1)
- ANG (angiogenin)
- ARHGAP6 (Rho GTPase activating protein 6)
- CATIP (ciliogenesis associated TTC17 interacting protein)
- COBL (cordon-bleu WH2 repeat protein)
- CORO7 (coronin 7)
- DIAPH1 (diaphanous related formin 1)
- DIAPH2 (diaphanous related formin 2)
- DIAPH3 (diaphanous related formin 3)
- FAM107A (family with sequence similarity 107 member A)
- FHDC1 (FH2 domain containing 1)
- GAS7 (growth arrest specific 7)
- GSN (gelsolin)
- INF2 (inverted formin 2)
- JAK2 (Janus kinase 2)
- MICALL2 (MICAL like 2)
- MSRB1 (methionine sulfoxide reductase B1)
- MSRB2 (methionine sulfoxide reductase B2)
- PREX1 (phosphatidylinositol-3,4,5-trisphosphate dependent Rac exchange factor 1)
- PSTPIP1 (proline-serine-threonine phosphatase interacting protein 1)
- PSTPIP2 (proline-serine-threonine phosphatase interacting protein 2)
- RAC1 (Rac family small GTPase 1)
- SPIRE1 (spire type actin nucleation factor 1)
- SPIRE2 (spire type actin nucleation factor 2)
- TTC17 (tetratricopeptide repeat domain 17)
- VIL1 (villin 1)
- WAS (WASP actin nucleation promoting factor)
- WASF1 (WASP family member 1)
- WASF3 (WASP family member 3)
- WASHC3 (WASH complex subunit 3)
- WASHC5 (WASH complex subunit 5)
- WASL (WASP like actin nucleation promoting factor)
